Compounds and their targets, Probes & Drugs
Organism: Homo sapiens

Ac-YR[CE(1-Me-H)dFRWC]-NH2: MC4R (biochemical pActivity 9.27; cellular pActivity 8.18)
Ac-YR[CEHdFRWC]-NH2: MC4R (biochemical pActivity 9.57; cellular pActivity 9.11); MC1R (cellular pActivity 7.77); MC3R (cellular pActivity 7.26)
C[Nle-Val-D-Phe-Arg-Trp-Glu]-NH2: MC4R (cellular pActivity 5.56); MC5R (cellular pActivity 6.86); MC3R (cellular pActivity 6.9)
His-DPhe-Arg-Trp: MC4R (cellular pActivity 5.96)
PD183632: MC4R (cellular pActivity 6.36); MC1R (cellular pActivity 6.51)
PL-8177: MC4R (cellular pActivity 6.45); MC1R (cellular pActivity 10.4)
PD083181: MC4R (cellular pActivity 6.8); MC3R (cellular pActivity 5.72); MC5R (cellular pActivity 6.0)
C[Nle-Asp-D-Phe-Arg-Trp-Glu]-NH2: MC4R (cellular pActivity 6.82)
PD184409: MC4R (cellular pActivity 6.96)
AC-Nle-c[Asp-His-DPhe-Pro-Trp-Lys]-NH2: MC4R (cellular pActivity 7.33)
PG-931: MC4R (cellular pActivity 7.54)
PD184411: MC4R (cellular pActivity 7.96)
Ser-Tyr-Ser-Nle-Glu-His-Dphe-Arg: MC4R (cellular pActivity 8.23)
CHEMBL218748: MC4R (cellular pActivity 8.57); MC3R (cellular pActivity 6.46); MC1R (cellular pActivity 8.66)
PF-07258669: MC4R (cellular pActivity 9.34)
PG-901: MC5R (biochemical pActivity 10.14); MC4R (cellular pActivity 7.75); MC3R (cellular pActivity 7.32)
CHEMBL220018: MC5R (cellular pActivity 10.0)
PD083922: MC5R (cellular pActivity 5.85); MC3R (cellular pActivity 5.64); MC4R (cellular pActivity 7.9)
PD085292: MC5R (cellular pActivity 5.92); MC3R (cellular pActivity 5.5); MC4R (cellular pActivity 7.96)
PD184310: MC5R (cellular pActivity 6.15); MC3R (cellular pActivity 6.98)
PD184265: MC5R (cellular pActivity 6.28); MC4R (cellular pActivity 6.03); MC3R (cellular pActivity 7.08)
PD184308: MC5R (cellular pActivity 7.6); MC4R (cellular pActivity 6.48); MC3R (cellular pActivity 8.88)
C[Nle-His-D-Nal(2')-Arg-Trp-Glu]-NH2: MC5R (cellular pActivity 8.64); MC3R (cellular pActivity 7.92); MC4R (cellular pActivity 7.0)
CHEMBL2371968: MC5R (cellular pActivity 9.01)
Resorcinol compound 5: MCAM (biochemical pActivity 4.22)
Resorcinol compound 10: MCAM (biochemical pActivity 4.3)
Resorcinol compound 4: MCAM (biochemical pActivity 4.89)
Resorcinol compound 17: MCAM (biochemical pActivity 5.08)
Resorcinol compound 9: MCAM (biochemical pActivity 5.52)
Resorcinol compound 8: MCAM (biochemical pActivity 5.7); PPO1 (biochemical pActivity 5.7)
Resorcinol compound 7: MCAM (biochemical pActivity 5.74)
Resorcinol compound 21: MCAM (biochemical pActivity 5.99)
Resorcinol compound 20: MCAM (biochemical pActivity 6.0)
Resorcinol compound 6: MCAM (biochemical pActivity 6.07)
Resorcinol compound 16: MCAM (biochemical pActivity 6.07)
Resorcinol compound 15: MCAM (biochemical pActivity 6.1)
Resorcinol compound 3: MCAM (biochemical pActivity 6.3)
Resorcinol compound 19: MCAM (biochemical pActivity 6.3)
Resorcinol compound 13: MCAM (biochemical pActivity 6.6)
Resorcinol compound 11: MCAM (biochemical pActivity 6.7)
